Organism: Mus musculus
Source: Gene Ontology annotations
Aspect: biological process
Evidence codes: IBA biological aspect of ancestor; IDA direct assay; IEA electronic annotation; IMP mutant phenotype; ISO sequence orthology; ISS sequence or structural similarity

Genes annotated directly (23):
- Znrf2 (zinc and ring finger 2): involved in, IBA
- Rnf6 (ring finger protein (C3H2C3 type) 6): involved in, IMP PMID:16204183
- Skp1 (S-phase kinase-associated protein 1): acts upstream of or within, IDA (has input PR:000050233; has output PR:000050234) PMID:29593216; ISO | involved in, IEA; ISO
- Ube2d3 (ubiquitin-conjugating enzyme E2D 3): involved in, ISS; IBA; ISO
- Cul3 (cullin 3): acts upstream of or within, ISO | involved in, ISS; IEA; ISO
- Asb3 (ankyrin repeat and SOCS box-containing 3): acts upstream of or within, IDA (has input Traf6) PMID:39162488; IMP (has input Traf6) PMID:39162488
- Znrf1 (zinc and ring finger 1): involved in, IDA PMID:22057101; IBA
- Rnf170 (ring finger protein 170): acts upstream of or within, IDA PMID:31076723; IMP PMID:31076723 | involved in, ISO
- Btrc (beta-transducin repeat containing protein): acts upstream of or within, IDA PMID:29593216 | involved in, IEA; ISO
- Trim38 (tripartite motif-containing 38): acts upstream of or within, IDA PMID:22539786; IMP PMID:22539786
- Rnf126 (ring finger protein 126): involved in, IDA PMID:23418353
- Ube2g1 (ubiquitin-conjugating enzyme E2G 1): involved in, IDA PMID:12847084; ISS; IEA; ISO
- Fbxo9 (F-box protein 9): acts upstream of or within, ISO | involved in, IEA; ISO
- Fbxo45 (F-box protein 45): acts upstream of or within, ISO | involved in, ISO
- Itch (itchy, E3 ubiquitin protein ligase): involved in, IMP PMID:18246070; ISS; IEA; ISO
- Ube2d2b (ubiquitin-conjugating enzyme E2D 2B): involved in, IBA
- Kbtbd2 (kelch repeat and BTB (POZ) domain containing 2): acts upstream of or within, ISO | involved in, IEA; ISO
- Peli1 (pellino 1): acts upstream of or within, IDA PMID:21874024 | involved in, IBA; IEA; ISO
- Cul1 (cullin 1): acts upstream of or within, IDA (has input PR:000050233; has output PR:000050234) PMID:29593216; ISO | involved in, IEA; ISO
- Trim31 (tripartite motif-containing 31): involved in, IDA PMID:27929086; ISO
- Rbx1 (ring-box 1): acts upstream of or within, IDA (has input PR:000050233; has output PR:000050234) PMID:29593216 | involved in, IEA; ISO
- Ube2k (ubiquitin-conjugating enzyme E2K): acts upstream of or within, ISO | involved in, ISS; IEA; ISO
- Rnf115 (ring finger protein 115): involved in, IDA PMID:23418353

Genes annotated directly: involved in, ISS; ISO (9):
Ttc3, Rnf4, Rnf187, Cdc23, Anapc11, Anapc15, Huwe1, Ube2a, Cdc34

Genes annotated directly: involved in, ISS; IEA; ISO (32):
Anapc2 Anapc10 Marchf6 Ube3a Anapc1 Rffl Anapc5 Anapc13 Cdc26 Rnf216 Spsb3 Cdc27 Ube2g2 Tnfaip3 Rnf152 Ube2b Ube2t Ubr4 Anapc7 Skp2 Ube2h Klhl3 Ube3c Ube2r2 Anapc16
Hace1 Cdc16 Rnf34 Arih2 Anapc4 Ube2c Rnf146

Genes annotated directly: involved in, IEA; ISO (16):
- Dtx3l (deltex 3-like, E3 ubiquitin ligase)
- Dtx4 (deltex 4, E3 ubiquitin ligase)
- Fbxo7 (F-box protein 7)
- Kcmf1 (potassium channel modulatory factor 1)
- Marchf5 (membrane associated ring-CH-type finger 5)
- Mycbp2 (MYC binding protein 2, E3 ubiquitin protein ligase)
- Nt5c2 (5'-nucleotidase, cytosolic II)
- Prkn (parkin RBR E3 ubiquitin protein ligase)
- Rnf5 (ring finger protein 5)
- Topors (topoisomerase I binding, arginine/serine-rich)
- Trim25 (tripartite motif-containing 25)
- Trim32 (tripartite motif-containing 32)
- Trim45 (tripartite motif-containing 45)
- Trim55 (tripartite motif-containing 55)
- Trim6 (tripartite motif-containing 6)
- Trim65 (tripartite motif-containing 65)

Genes annotated directly: involved in, ISO (10):
- Bfar (bifunctional apoptosis regulator)
- Cdc34b (cell division cycle 34B)
- Kbtbd6 (kelch repeat and BTB (POZ) domain containing 6)
- Kbtbd7 (kelch repeat and BTB (POZ) domain containing 7)
- Mid2 (midline 2)
- Nedd4l (neural precursor cell expressed, developmentally down-regulated gene 4-like)
- Syvn1 (synovial apoptosis inhibitor 1, synoviolin)
- Trim21 (tripartite motif-containing 21)
- Trim36 (tripartite motif-containing 36)
- Ubr5 (ubiquitin protein ligase E3 component n-recognin 5)

Genes annotated directly: involved in, ISS; IBA; IEA; ISO (5):
- Fbxo38 (F-box protein 38)
- Rnf8 (ring finger protein 8)
- Ube2e1 (ubiquitin-conjugating enzyme E2E 1)
- Ube2e3 (ubiquitin-conjugating enzyme E2E 3)
- Ube2q2 (ubiquitin-conjugating enzyme E2Q family member 2)

Genes annotated directly: acts upstream of or within, ISO (14):
- Foxo4 (forkhead box O4)
- Nlrp4a (NLR family, pyrin domain containing 4A)
- Nlrp4c (NLR family, pyrin domain containing 4C)
- Cul5 (cullin 5)
- Usp25 (ubiquitin specific peptidase 25)
- Keap1 (kelch-like ECH-associated protein 1)
- Nlrp4e (NLR family, pyrin domain containing 4E)
- Traf6 (TNF receptor-associated factor 6)
- Usp38 (ubiquitin specific peptidase 38)
- Setd2 (SET domain containing 2)
- Nlrp4b (NLR family, pyrin domain containing 4B)
- Nlrp4f (NLR family, pyrin domain containing 4F)
- Tax1bp1 (Tax1 (human T cell leukemia virus type I) binding protein 1)
- Dusp22 (dual specificity phosphatase 22)

Genes annotated directly: involved in, IBA; IEA; ISO (4):
- Ube2d1 (ubiquitin-conjugating enzyme E2D 1)
- Ube2e2 (ubiquitin-conjugating enzyme E2E 2)
- Ube2d2a (ubiquitin-conjugating enzyme E2D 2A)
- Amfr (autocrine motility factor receptor)

GO term: protein K48-linked ubiquitination
A protein ubiquitination process in which a polymer of ubiquitin, formed by linkages between lysine residues at position 48 of the ubiquitin monomers, is added to a protein. K48-linked ubiquitination targets the substrate protein for degradation.
Identifier: GO:0070936
Synonyms: protein K48-linked polyubiquitination
Parent terms: is a protein polyubiquitination
